# KIAA1549

Organism: Homo sapiens
Source: Harmonizome dataset Pathway Commons Protein-Protein Interactions
Set type: interacting protein
Association: protein-protein associations from low-throughput or high-throughput protein-protein interaction data
Measurement: association by data aggregation

KIAA1549. The protein encoded by this gene belongs to the UPF0606 family. This gene has been found to be fused to the BRAF oncogene in many cases of pilocytic astrocytoma. The fusion results from 2Mb tandem duplications at 7q34. Alternative splicing results in multiple transcript variants. [provided by RefSeq, Oct 2012] (NCBI Entrez Gene Database, 57670)

Genes (85):
NME7 ITSN2 PTPN14 PKP4 JCAD SPICE1 CGN LATS1 PLEKHA7 SOD2 TJP1 DST ZBTB16 MBD5 CCDC85C MOB1A RADIL CEP152 MPHOSPH9 CPAP AMOTL1 LIN7C CSPP1 TCHP NOTCH2
KIRREL1 ECPAS CDC73 PARD3 PALS1 OFD1 SIPA1L2 PATJ PDZD11 EIF4ENIF1 KIAA1671 RBM15 CCP110 NIN NOTCH1 ANAPC1 MYO5B SEC16A CNTROB NCKAP5L PAK4 SORBS1 CPVL PPP1R13B PHLDB2
LIMD1 SSX2IP USP54 MPDZ LZTS2 FUBP3 GNE SIPA1L1 PLEKHA5 PTPN13 TJP2 GRIP1 CEP192 MAGI1 AMOT TBK1 CADPS NINL TBKBP1 UBC LGALS4 CTNNB1 CEP85 TNRC6B SIPA1L3
STXBP4 CYLD TP53BP2 LATS2 PLEKHA1 PLEKHG1 MIPOL1 GIGYF1 CEP72 ENTR1

Link: http://www.ncbi.nlm.nih.gov/gene/57670
